Regulator: NAA15 (N-alpha-acetyltransferase 15, NatA auxiliary subunit)
Species: Homo sapiens
Database: RegNetwork

Targets (5):
NAA10 NAA11 RPL26 XRCC5 XRCC6
